Organism: Mus musculus
Source: Gene Ontology annotations
Aspect: biological process
Evidence codes: ISO sequence orthology

Genes annotated directly (1):
- Pnpla3 (patatin-like phospholipase domain containing 3): involved in, ISO

GO term: triglyceride acyl-chain remodeling
Remodeling the acyl chains of triacylglycerol, through sequential deacylation and re-acylation reactions, to generate triacylglycerol containing different types of fatty acid acyl chains.
Identifier: GO:0036153
Synonyms: triacylglycerol acyl-chain remodeling; triglyceride acyl-chain remodelling
Parent terms: is a triglyceride metabolic process; is a acylglycerol acyl-chain remodeling
